Compound: PD117621
Species: Homo sapiens
Database: Probes & Drugs

Targets (5):
- ALDH1A1 (aldehyde dehydrogenase 1 family member A1): biochemical pActivity 4.7
- HSD17B10 (hydroxysteroid 17-beta dehydrogenase 10): biochemical pActivity 5.5
- CYP3A4 (cytochrome P450 family 3 subfamily A member 4): biochemical pActivity 5.4
- KDM4E (lysine demethylase 4E): biochemical pActivity 5.1
- RORC (RAR related orphan receptor C): biochemical pActivity 5.55
